FEV (FEV transcription factor, ETS family member)
Homo sapiens, ChEA3 tissue library, urinary

Content: genes co-expressed with the factor in samples of this tissue

Co-expressed genes (300):
HMX1, KRT18P17, UTF1, GSC2, CERS1, MAPK8IP2, PRR18, LRFN1, CTD-2033A16.2, JPH3, FZD9, GBX2, FBXL19, EPHA8, HOMER2P2, RBM20, DLX4, ZNF598, ZNF282, FOXB1, HNRNPFP1, HMGB1P48, KSR1P1, FRG2EP, CEP57L1P1,
AC002310.13, RP5-1128N12.2, INSM1, ZNF703, FAM90A8, RP6-186E3.1, RP11-166J5.1, ESRRAP1, NKX3-2, PCDH19, NUTF2P8, RP11-552E4.2, SEPTIN7P4, SMIM45, PIEZO1P2, ZNF807P, ZFP64P1, RPL7AP73, RP11-41L14.1, RPS2P52, POM121L3P, AL050303.12, SEPTIN7P5, ALG1L14P, HNRNPCL3,
AC009299.5, ADIPOR1P2, LMTK1, FOXO3B, BHLHA9, UBL4B, POM121L8P, ACTG1P16, KRT18P42, RPL5P7, EDC3, AC006538.4, ZNF574, RP11-356O22.4, RP11-496I2.4, LBX1, DMRTA2, FRMD8P1, FKBP4P6, BCAR1P1, MNX1, FOXD1, RP11-296L22.7, BICC1, GATA6,
AC127383.1, PKNOX2, CASKIN1, GBP1P1, LPCAT2BP, PKD1P6, FEM1AP1, CCT6P4, RP11-713C19.2, RP11-2C24.5, AC037459.4, CCT7P2, BRSK2, SLC25A1P3, RNPS1P1, NBPF17P, KCNJ18, GJD2, BCLAF1P1, NHP2P2, EIF4A1P7, AC002069.5, FAM90A9, NXT1P1, RP5-827C21.1,
RP11-533F5.2, RP11-377D9.1, RP11-296P7.4, DNAJB5P1, AC098826.4, ATF4P4, TLX3, ZNF787, MKNK2P1, EEF1A1P2, RP5-837M10.1, ZSCAN5C, FAM90A14, RP11-274J15.2, KRT18P25, CTB-33G10.1, ISL2, RPL21P127, SCAF1, NBPF13P, MARK2P9, RPL4P5, FAM90A16, MSX2P1, KIF26A,
AJM1, RP3-469D22.1, FAM90A3, RP11-227D13.2, CHCHD2P6, TIGD5, XRCC6P2, ATP1A3, MRPS21P6, ARHGDIA, AC092170.1, RPSAP10, RPS2P46, RP11-552O4.2, CDC42SE1, CDX2, CICP20, HNRNPCL4, GEMIN4, RP11-710M11.1, AC090958.1, GBX1, PANK4, HSPA8P8, RP11-424C20.2,
SYT3, MBD3, EIF4BP8, CTU1, SKI, CDK5R2, CDCP2, MAZ, PGGT1BP2, YBX3P1, RP11-6K23.1, RP11-90H3.1, RPS2P45, DPF1, RP11-463C8.4, RP1-309K20.6, RP11-361F15.5, GATA4, NPM1P14, REEP2, RP5-1107A17.2, METTL8P1, PRRC2A, SP9, HAND1,
FZD8, PPP4C, ATP5F1AP3, FEM1AP2, TBPL2, TUBBP1, NKX2-5, RPSAP61, NUP210P1, ACTBP8, AC003006.7, URB2, FAM90A5, RPL7P54, GUCA1B, EN2, YY1, RGS9BP, DAXX, MPP2, AC011530.4, RP11-467L19.11, RP11-405A12.1, IRF2BP1, ZNF536,
CFC1, SDK2, RP11-83J16.1, CNNM1, ANP32D, OSTF1P1, ADRA2C, ZNF503, VRK3, IGKV1OR1-1, BARHL2, DIRAS1, PITX3, LRP3, SETD1A, BCORL1, CDT1, PBX2P1, NKX2-4, GNG13, RP11-395C17.1, WBP1LP6, HMX3, RP11-261C10.8, NOC2L,
NTN3, FSCN1P1, DUS3L, DNAAF5, ERICH3, ADAT3, HCN2, LINC02693, FBXL14, BRD9P2, FAM43B, HTR6, KRTAP19-1, POLD1, CSK, MAP3K10, BHLHE23, SKOR1, TBL3, FBRS, NPIPB7, AC129492.1, AP000354.2, RP11-452G18.2, RP11-51L5.3,
RP11-638L3.4, IGF2BP1, FUZ, PRR7, LHX2, ZNF689, ARID3C, LRRC47, RP11-927P21.9, PELP1, PPP1R26P1, EPOP, EIF4BP9, RBMXL2, KCNJ4, PHF13, PPIAP21, NF1P7, ASPNAT, TMEM121, RP11-366M4.1, HNRNPA1P47, AC002310.11, DHX34, RP11-627K11.1,
FCGR2A, DHX37, PPIAP25, GNL1, RP11-476M19.1, NKX2-8, CAPN15, ZXDA, RP11-274J2.1, EIF4A1P2, ZNF687, RSPH6A, RP3-341D10.1, BCOR, KCNK9, SCAND3, KIF4B, AC021016.7, GRK6, RP11-578F21.10, ZNF768, ZNF646, AC093698.1, FAM171A2, SLIT2
